Organism: Homo sapiens
Source: Rat Genome Database disease ontology annotations
Evidence codes: EXP inferred from experiment; IAGP association of genotype and phenotype

Genes annotated directly (5):
- DISC1 (DISC1 scaffold protein): EXP from CTD PMID:17579608 | susceptibility, IAGP PMID:18317464
- NLGN4X (neuroligin 4 X-linked): IAGP from ClinVar PMID:25741868
- PTPN11 (protein tyrosine phosphatase non-receptor type 11): IAGP from ClinVar PMID:25741868
- SLC25A12 (solute carrier family 25 member 12): susceptibility, IAGP PMID:24679184
- SLC6A4 (solute carrier family 6 member 4): EXP from CTD PMID:18197083

Disease: Asperger syndrome
An autism spectrum disorder that is characterized by significant difficulties in social interaction, along with restricted and repetitive patterns of behavior and interests. It differs from other autism spectrum disorders by its relative preservation of linguistic and cognitive development.
Identifier: DOID:0050432
Synonyms: Asperger's disease; Asperger's diseases; Asperger's disorder; Asperger's syndrome; Asperger disease; Asperger disorder
Parent terms: is a autism spectrum disorder; is a syndrome
